GO term: acetyl-CoA transmembrane transporter activity
Species: Rattus norvegicus
Database: Gene Ontology annotations
Description: Enables the transfer of acetyl-CoA from one side of a membrane to the other. Acetyl-CoA is a derivative of coenzyme A in which the sulfhydryl group is acetylated; it is a metabolite derived from several pathways (e.g. glycolysis, fatty acid oxidation, amino-acid catabolism) and is further metabolized by the tricarboxylic acid cycle. It is a key intermediate in lipid and terpenoid biosynthesis.
Identifier: GO:0008521
Parent terms: is a organophosphate ester transmembrane transporter activity; is a nucleobase-containing compound transmembrane transporter activity; is a sulfur compound transmembrane transporter activity
Aspect: molecular function
Evidence codes: IBA biological aspect of ancestor; IEA electronic annotation; ISO sequence orthology; ISS sequence or structural similarity; NAS non-traceable author statement

Genes annotated directly (2):
- Slc33a1 (solute carrier family 33 member 1): enables, NAS PMID:10965123; IEA; ISS; IBA; 1 more
- Slc25a47 (solute carrier family 25, member 47): enables, ISS; ISO
